embryonic pectoral fin morphogenesis (GO:0035118)
Danio rerio, FishEnrichr library GO Biological Process 2018

Set type: genes annotated to a Gene Ontology biological process

Genes (26):
apc, cdh2, crbn, cul4a, ext2, extl3, fgf10a, fgf24, fibinb, hand2, hoxc8a, irx1a, med12, nipbla, nipblb, pi4kaa, prdm1a, rdh1, sall1a, sall4, sox9a, sox9b, sp8b, sp9, tbx5a,
wnt2ba
